# diastasis recti

Organism: Homo sapiens
Source: Harmonizome dataset HPO Gene-Disease Associations
Set type: phenotype
Association: gene-phenotype associations by mapping disease genes to disease phenotypes
Measurement: association by data aggregation

A separation of the rectus abdominis muscle into right and left halves (which are normally joined at the midline at the linea alba). (Human Phenotype Ontology, HP_0001540)

Genes (11):
PORCN, EZH2, NSD1, CHST14, CDKN1C, COLEC11, H19, B3GLCT, GNPTAB, KCNQ1OT1, GPC3

Link: http://compbio.charite.de/hpoweb/showterm?id=HP:0001540
